Relations of Homo sapiens CNTD1 in MSigDB transcription factor motif sets, through Pathway Commons

CNTD1 has its expression controlled by CBFA2T2; CBFA2T3; EBF2; FOXO4; GATA4; HNF1A; JUN; MYB; NFE2; PCBP1; PTF1A; REPIN1; RUNX1; RUNX2; TEAD1; ZNF384.